Organism: Homo sapiens
Source: miEAA, NPInter mature

microRNAs (54):
- hsa-miR-105-3p
- hsa-miR-3116
- hsa-miR-582-3p
- hsa-miR-548o-3p
- hsa-miR-3133
- hsa-miR-499a-3p
- hsa-miR-615-3p
- hsa-miR-130a-3p
- hsa-miR-211-5p
- hsa-miR-944
- hsa-miR-204-5p
- hsa-miR-940
- hsa-miR-551b-3p
- hsa-miR-221-3p
- hsa-miR-370-3p
- hsa-miR-3143
- hsa-miR-575
- hsa-miR-32-3p
- hsa-miR-365b-3p
- hsa-miR-1323
- hsa-miR-3173-3p
- hsa-miR-4288
- hsa-miR-4305
- hsa-miR-500a-3p
- hsa-miR-599
- hsa-miR-4276
- hsa-miR-29c-3p
- hsa-miR-889-3p
- hsa-miR-7-1-3p
- hsa-miR-219a-1-3p
- hsa-miR-614
- hsa-miR-548d-3p
- hsa-miR-23b-3p
- hsa-miR-145-3p
- hsa-miR-501-3p
- hsa-miR-1272
- hsa-miR-374b-3p
- hsa-miR-581
- hsa-miR-632
- hsa-miR-587
- hsa-miR-22-3p
- hsa-miR-9-3p
- hsa-miR-365a-3p
- hsa-miR-23a-3p
- hsa-miR-154-3p
- hsa-miR-1303
- hsa-miR-29a-3p
- hsa-miR-502-3p
- hsa-miR-2053
- hsa-miR-3148
- hsa-miR-29b-2-5p
- hsa-miR-30b-3p
- hsa-miR-543
- hsa-miR-1257

microRNA set: GRPEL2
